negative regulation of intestinal absorption
Canis lupus familiaris, Gene Ontology annotations

Any process that stops, prevents or reduces the frequency, rate or extent of intestinal absorption.

Identifier: GO:1904479
Synonyms: down regulation of intestinal absorption; down-regulation of intestinal absorption; downregulation of intestinal absorption
Parent terms: is a negative regulation of digestive system process; is a regulation of intestinal absorption
Regulates: negatively regulates intestinal absorption
Child terms with annotated genes: negative regulation of intestinal lipid absorption (2)
Aspect: biological process
Evidence codes: IEA electronic annotation

Genes annotated directly (1):
- HAMP (hepcidin antimicrobial peptide): involved in, IEA

Further genes annotated to more specific terms (2):
ABCG8, ABCG5
